# GO0007281 germ cell development

Organism: Mus musculus
Source: miEAA, miRWalk GO mature

microRNAs (32):
- mmu-let-7a-5p
- mmu-let-7b-5p
- mmu-let-7c-5p
- mmu-mir-100
- mmu-miR-101a-3p
- mmu-miR-106b-5p
- mmu-miR-124-3p
- mmu-miR-125b-5p
- mmu-miR-135a-5p
- mmu-miR-140-5p
- mmu-miR-149-5p
- mmu-miR-150-5p
- mmu-miR-15a-5p
- mmu-miR-17-5p
- mmu-miR-181a-5p
- mmu-miR-20a-5p
- mmu-miR-221-3p
- mmu-miR-222-3p
- mmu-miR-223-3p
- mmu-miR-23b-3p
- mmu-miR-24-3p
- mmu-miR-26a-5p
- mmu-miR-27b-3p
- mmu-miR-301b-3p
- mmu-miR-30e-5p
- mmu-miR-324-3p
- mmu-miR-340-5p
- mmu-miR-34b-5p
- mmu-miR-34c-5p
- mmu-miR-494-3p
- mmu-miR-709
- mmu-miR-9-5p
